NURSA Protein-Protein Interactions
Organism: Homo sapiens
Source: Harmonizome
Protein-protein interactions inferred from membership in complexes

KLHL7: RERGL
  kelch-like family member 7. This gene encodes a BTB-Kelch-related protein. The encoded protein may be involved in protein degradation. Mutations in this gene have been associated with retinitis pigmentosa 42. [provided by RefSeq, Feb 2010] (NCBI Entrez Gene Database, 55975)
NKAIN3: UBQLN4, TCEA1, MINK1, IFT172, ARMC3
  Na+/K+ transporting ATPase interacting 3. NKAIN3 is a member of a family of mammalian proteins (see NKAIN1; MIM 612871) with similarity to Drosophila Nkain (Gorokhova et al., 2007 [PubMed 17606467]).[supplied by OMIM, Jun 2009] (NCBI Entrez Gene Database, 286183)
UIMC1: BRCC3, BABAM2, BABAM1, ABRAXAS1
  ubiquitin interaction motif containing 1.  (NCBI Entrez Gene Database, 51720)
SNX25: KIF21A, TPD52L2, AASDH, SGCZ, ATM, ZNF728
  sorting nexin 25.  (NCBI Entrez Gene Database, 83891)
KIAA2018: CTBP2, EXOC8, THEMIS, LTBP2
  KIAA2018.  (NCBI Entrez Gene Database, 205717)
EIF3A: EIF3B
  eukaryotic translation initiation factor 3, subunit A.  (NCBI Entrez Gene Database, 8661)
THOC6: THOC1, THOC3
  THO complex 6.  (NCBI Entrez Gene Database, 79228)
SHKBP1: KCTD3, TFG
  SH3KBP1 binding protein 1.  (NCBI Entrez Gene Database, 92799)
TANC2: RBPMS, OPRPN, CEP152, OCRL, LRRC10
  tetratricopeptide repeat, ankyrin repeat and coiled-coil containing 2.  (NCBI Entrez Gene Database, 26115)
PIH1D2: MAP4K4, CPD
  PIH1 domain containing 2.  (NCBI Entrez Gene Database, 120379)
MAP6: MAP4K4, LIMS2
  microtubule-associated protein 6. This gene encodes a microtubule-associated protein. The encoded protein is a calmodulin-binding and calmodulin-regulated protein that is involved in microtubule stabilization. Two transcript variants encoding distinct isoforms have been identified for this gene. [provided by RefSeq, Jul 2008] (NCBI Entrez Gene Database, 4135)
STK17A: TUBB2B, ACTB, CA9, RLF, GOLGB1
  serine/threonine kinase 17a. This gene is a member of the DAP kinase-related apoptosis-inducing protein kinase family and encodes an autophosphorylated nuclear protein with a protein kinase domain. The protein has apoptosis-inducing activity. [provided by RefSeq, Jul 2008] (NCBI Entrez Gene Database, 9263)
CTNNA1: APC
  catenin (cadherin-associated protein), alpha 1, 102kDa.  (NCBI Entrez Gene Database, 1495)
WDR62: CEP170
  WD repeat domain 62. This gene is proposed to play a role in cerebral cortical development. Mutations in this gene have been associated with microencephaly, cortical malformations, and mental retardation. Alternative splicing results in multiple transcript variants. [provided by RefSeq, Jan 2011] (NCBI Entrez Gene Database, 284403)
ARMC7: THEMIS, KIF13A, DIAPH1, VWA8, USP34, NES
  armadillo repeat containing 7.  (NCBI Entrez Gene Database, 79637)
MDH1B: MTUS1, TIGD4, WDHD1, HMBOX1, HECTD3, RAB38
  malate dehydrogenase 1B, NAD (soluble).  (NCBI Entrez Gene Database, 130752)
MYO18B: NEB, TRMU, LRCH2, PLEKHG3, OAS2
  myosin XVIIIB. The protein encoded by this gene may regulate muscle-specific genes when in the nucleus and may influence intracellular trafficking when in the cytoplasm. The encoded protein functions as a homodimer and may interact with F actin. Mutations in this gene are associated with lung cancer. [provided by RefSeq, Jul 2008] (NCBI Entrez Gene Database, 84700)
GTF2H2B: GTF2H4
  general transcription factor IIH, polypeptide 2B (pseudogene).  (NCBI Entrez Gene Database, 653238)
GSE1: KDM1A, HMG20B, RCOR1, HMG20A
  Gse1 coiled-coil protein.  (NCBI Entrez Gene Database, 23199)
INTS5: INTS7, INTS1, INTS6
  integrator complex subunit 5. INTS5 is a subunit of the Integrator complex, which associates with the C-terminal domain of RNA polymerase II large subunit (POLR2A; MIM 180660) and mediates 3-prime end processing of small nuclear RNAs U1 (RNU1; MIM 180680) and U2 (RNU2; MIM 180690) (Baillat et al., 2005 [PubMed 16239144]).[supplied by OMIM, Mar 2008] (NCBI Entrez Gene Database, 80789)
GIT1: ARHGEF7, ARHGEF6, GIT2, PAK2, PAK1, JAKMIP2
  G protein-coupled receptor kinase interacting ArfGAP 1.  (NCBI Entrez Gene Database, 28964)
TBC1D4: TFG
  TBC1 domain family, member 4.  (NCBI Entrez Gene Database, 9882)
SUDS3: SIN3A, ARID4B, SAP130, BRMS1, ARID4A, FOXK2
  suppressor of defective silencing 3 homolog (S. cerevisiae). SDS3 is a subunit of the histone deacetylase (see HDAC1; MIM 601241)-dependent SIN3A (MIM 607776) corepressor complex (Fleischer et al., 2003 [PubMed 12724404]).[supplied by OMIM, Mar 2008] (NCBI Entrez Gene Database, 64426)
SPATA5L1: AFG2A, CINP
  spermatogenesis associated 5-like 1.  (NCBI Entrez Gene Database, 79029)
SPACA7: EDC4, NAP1L1, DNAH2, NUDCD3, DLD, ARNT
  sperm acrosome associated 7.  (NCBI Entrez Gene Database, 122258)
EIF3B: EIF3A, EIF3C, EIF3I, EIF3L
  eukaryotic translation initiation factor 3, subunit B.  (NCBI Entrez Gene Database, 8662)
CIZ1: DOCK5, DDHD2, ADAMTS10, RRP12, CA9, BYSL
  CDKN1A interacting zinc finger protein 1. The protein encoded by this gene is a zinc finger DNA binding protein that interacts with CIP1, part of a complex with cyclin E. The encoded protein may regulate the cellular localization of CIP1. Several transcript variants encoding different isoforms have been found for this gene. [provided by RefSeq, Apr 2012] (NCBI Entrez Gene Database, 25792)
TRAFD1: ABCF3
  TRAF-type zinc finger domain containing 1. The innate immune system confers host defense against viral and microbial infection, and TRAFD1 is a negative feedback regulator that controls excessive immune responses (Sanada et al., 2008 [PubMed 18849341]).[supplied by OMIM, Dec 2009] (NCBI Entrez Gene Database, 10906)
BPIFB6: GHDC, CEP44, G6PD, NUP50, ESCO2
  BPI fold containing family B, member 6.  (NCBI Entrez Gene Database, 128859)
PAXBP1: TFIP11
  PAX3 and PAX7 binding protein 1. This gene encodes a protein that may bind to GC-rich DNA sequences, which suggests its involvement in the regulation of transcription. Alternative splicing of this gene results in multiple transcript variants. [provided by RefSeq, Jun 2009] (NCBI Entrez Gene Database, 94104)
